# pediatric osteosarcoma

Organism: Homo sapiens
Source: Harmonizome dataset DISEASES Text-mining Gene-Disease Association Evidence Scores
Set type: disease
Association: gene-disease associations from automated text-mining of biomedical literature
Measurement: association by text-mining

Genes (27):
MIR210, EZR, TOP2B, MIR214, GADD45G, ROCK1P1, CTTN, ROCK1, TOP2A, SLC1A3, GPX3, ATRX, SPARCL1, GAS7, CRYAB, APC, RB1, DHFR, RUNX2, CXCL12, CDKN2A, CXCL6, TP53, TOP1, IGFBP3,
ERBB2, AKT1
